Organism: Homo sapiens
Source: Harmonizome dataset Reactome Pathways
Set type: pathway
Association: protein-pathway associations from curated pathways
Measurement: association by literature curation

Genes (8):
- PIP5K1B (phosphatidylinositol-4-phosphate 5-kinase type 1 beta)
- CSNK2B (casein kinase 2 beta)
- CSNK2A1 (casein kinase 2 alpha 1)
- DVL2 (dishevelled segment polarity protein 2)
- CSNK1E (casein kinase 1 epsilon)
- DVL1 (dishevelled segment polarity protein 1)
- CSNK2A2 (casein kinase 2 alpha 2)
- DVL3 (dishevelled segment polarity protein 3)

Gene set: WNT mediated activation of DVL
Link: http://www.reactome.org/PathwayBrowser/#/R-HSA-201688
